# transforming growth factor beta receptor signaling pathway (GO:0007179)

Organism: Drosophila melanogaster
Source: FlyEnrichr library GO Biological Process GeneRIF Predicted zscore
Set type: genes predicted for the term from their co-expression with genes already linked to it

Genes (59):
18w, Ada2a, alpha-Cat, aPKC, bowl, Cbp80, ci, CtBP, dally, disp, Dlish, Dll, dlp, drl, ds, ec, ed, Egfr, emc, en, Eogt, Eph, Ephrin, esn, exd,
Fas3, fj, ft, fz, fz2, Gli, heph, ihog, Inx2, Inx3, Lac, mirr, mth, N, Nrg, Nrx-IV, ogre, PlexB, pod1, Psi, sano, sas, Sema2b, shg, sinu,
TBPH, Tollo, trn, uif, vari, wg, wls, wnd, Wnt5
